# SOX2 (human)

Organism: Homo sapiens
Source: Enrichr library TRANSFAC and JASPAR PWMs
Set type: genes with a predicted binding motif of a transcription factor near the promoter
Resource: http://jaspar.genereg.net/html/DOWNLOAD/

Genes (45):
- ACKR4 (atypical chemokine receptor 4)
- ACSL1 (acyl-CoA synthetase long chain family member 1)
- ANKRD17 (ankyrin repeat domain 17)
- CAMSAP2 (calmodulin regulated spectrin associated protein family member 2)
- CCDC190 (coiled-coil domain containing 190)
- CCR2 (C-C motif chemokine receptor 2)
- CETN2 (centrin 2)
- CFAP298 (cilia and flagella associated protein 298)
- CHCT1 (CHD1 helical C-terminal domain containing 1)
- EFCAB6 (EF-hand calcium binding domain 6)
- ELK1 (ETS transcription factor ELK1)
- FAM174B (family with sequence similarity 174 member B)
- FCF1 (FCF1 rRNA-processing protein)
- H2BW2 (H2B.W histone 2)
- H3C11 (H3 clustered histone 11)
- KIFBP (kinesin family binding protein)
- KRTAP12-2 (keratin associated protein 12-2)
- MAGEA11 (MAGE family member A11)
- MAS1 (MAS1 proto-oncogene, G protein-coupled receptor)
- MSS51 (MSS51 mitochondrial translational activator)
- MYO5A (myosin VA)
- NAA10 (N-alpha-acetyltransferase 10, NatA catalytic subunit)
- NHSL1 (NHS like 1)
- NR3C1 (nuclear receptor subfamily 3 group C member 1)
- NSUN3 (NOP2/Sun RNA methyltransferase 3)
- NTSR2 (neurotensin receptor 2)
- OLFML1 (olfactomedin like 1)
- OTUD7B (OTU deubiquitinase 7B)
- PDE11A (phosphodiesterase 11A)
- PET117 (PET117 cytochrome c oxidase chaperone)
- POGLUT3 (protein O-glucosyltransferase 3)
- PSIP1 (PC4 and SRSF1 interacting protein 1)
- RASAL1 (RAS protein activator like 1)
- RPP30 (ribonuclease P/MRP subunit p30)
- RSPO4 (R-spondin 4)
- SCG2 (secretogranin II)
- SLC68A1 (solute carrier family 68 member 1)
- SNRPB (small nuclear ribonucleoprotein polypeptides B and B1)
- SSR3 (signal sequence receptor subunit 3)
- SUN3 (Sad1 and UNC84 domain containing 3)
- TAFA1 (TAFA chemokine like family member 1)
- TOP6BL (TOP6B like initiator of meiotic double strand breaks)
- TRIB3 (tribbles pseudokinase 3)
- WDR24 (WD repeat domain 24)
- ZNF25 (zinc finger protein 25)
